Organism: Gallus gallus
Source: Gene Ontology annotations
Aspect: biological process
Evidence codes: IBA biological aspect of ancestor; IEA electronic annotation; IMP mutant phenotype; ISS sequence or structural similarity

Genes annotated directly (7):
- BCL6 (BCL6 transcription repressor): involved in, IEA; ISS PMID:10490843
- BNIP3 (BCL2 interacting protein 3): involved in, IEA; IBA
- CASP6 (caspase 6): involved in, ISS; IEA
- PHLDA1 (pleckstrin homology like domain family A member 1): involved in, IEA; IBA
- PLEKHN1 (pleckstrin homology domain containing, family N member 1): involved in, IEA; IBA
- TGM2 (transglutaminase 2): involved in, IBA; IEA; ISS
- TP53 (tumor protein p53): involved in, IMP PMID:21110861

Genes annotated directly: involved in, IEA (99):
SIAH1, SFRP1, A0A8V0YNK0, RBM10, A0A8V1AGZ7, ATF6B, CTNNBL1, BID, MAP3K5, PTPA, TCTN3, E2F1, STK17A, MCL1, RPS6, IP6K2, MLLT11, CTNNB1, ATM, FOXA1, SCIN, GZMA, TFAP4, SMPD1, LOC107056270,
A0A8V0XYB6, AHCYL1, ZNF622, HTT, A0A8V0XY91, PRR7, NET1, ANKRD1, OLFM1, RPS6KA2, BNIP3L, QRICH1, SFRP2, EEF1E1, DNAJA1, BCL10, MELK, SLIT2, UTP11, SFRP4, AIFM1, PDCD5, OMA1, MCU, NEURL1,
TNFSF10, RIPK2, FADD, HOXA5, UBE2Z, LGALS2, NEUROD1, RNF122, ITPR1, SIRT1, A0A8V0ZGA5, KCNMA1, RACK1, SPDEF, ABL1, BARD1, ATG7, FAS, APBB1, PHLDA2, PPID, RNPS1, CASP2, CASP18, EMILIN2,
CTSD, CASP8, ARL6IP5, ECT2, GPLD1, DAB2IP, CYP1B1, ERCC3, FOXO1, DIABLO, ANO6, APAF1, DCUN1D3, C1QBP, PDCD6, CRADD, CLU, BIN1, FAM162A, DDX20, SCRIB, IRF5, C3orf38, PMAIP1

Genes annotated directly: involved in, IBA (15):
A0A8V0ZC85, BCL2, JMY, HTRA1, BCL2L10, LOC378902, LATS1, DAPK2, LATS2, BCL2L1, LOC100857512, CASP1, TNFRSF10B, SAV1, MAPK8

Genes annotated directly: involved in, IBA; IEA (10):
- HTRA2 (HtrA serine peptidase 2)
- MTCH1 (mitochondrial carrier 1)
- STK4 (serine/threonine kinase 4)
- AIFM2 (apoptosis inducing factor, mitochondria associated 2)
- BAK1 (BCL2 antagonist/killer 1)
- ING4 (inhibitor of growth family member 4)
- GRAMD4 (GRAM domain containing 4)
- BOK (BCL2 family apoptosis regulator BOK)
- TRIM35 (tripartite motif containing 35)
- DAPK1 (death-associated protein kinase 1)

Genes annotated directly: involved in, ISS (4):
- FLCN (folliculin)
- TSC22D1 (TSC22 domain family member 1)
- TNFAIP8 (TNF alpha induced protein 8)
- TOP2A (topoisomerase (DNA) II alpha)

Further genes annotated to more specific terms (78):
- A0A8V0YDX3
- A0A8V1A6N8
- A0A8V1AJI2
- ACVR2B (activin A receptor type 2B)
- ADIPOQ (adiponectin, C1Q and collagen domain containing)
- ADRB1 (adrenoceptor beta 1)
- AES (amino-terminal enhancer of split)
- AGT (angiotensinogen)
- AGTR2 (angiotensin II receptor type 2)
- ANXA1 (annexin A1)
- ATF4 (activating transcription factor 4)
- BACE1 (beta-secretase 1)
- BCL2L14 (BCL2 like 14)
- BCLAF1 (BCL2 associated transcription factor 1)
- BECN1 (beclin 1)
- BTG1 (BTG anti-proliferation factor 1)
- CASP10 (caspase 10)
- CASP7 (caspase 7)
- CAV1 (caveolin 1)
- CD40LG (CD40 ligand)
- CYLD (CYLD lysine 63 deubiquitinase)
- DFNA5 (DFNA5, deafness associated tumor suppressor)
- DLC1 (DLC1 Rho GTPase activating protein)
- E2F3 (E2F transcription factor 3)
- ECSCR (endothelial cell surface expressed chemotaxis and apoptosis regulator)
- F3 (coagulation factor III, tissue factor)
- FAP (fibroblast activation protein alpha)
- FASLG (Fas ligand (TNF superfamily, member 6))
- FBXW7 (F-box and WD repeat domain containing 7)
- FIS1 (fission, mitochondrial 1)
- GSN (gelsolin)
- HSPD1 (heat shock protein family D (Hsp60) member 1)
- IL12A (interleukin 12A)
- IL12B (interleukin 12B)
- INFG (interferon gamma)
- INHBA (inhibin beta A subunit)
- ITGA4 (integrin subunit alpha 4)
- LCK (LCK proto-oncogene, Src family tyrosine kinase)
- LOC419074 (F-box/WD repeat-containing protein 7)
- MFN2 (mitofusin 2)
- MSX1 (msh homeobox 1)
- MYBBP1A (MYB binding protein 1a)
- MYC (v-myc avian myelocytomatosis viral oncogene homolog)
- NCK1 (NCK adaptor protein 1)
- NGFR (nerve growth factor receptor)
- NKX3-1 (NK3 homeobox 1)
- NOTCH1 (notch 1)
- PAK2 (p21 (RAC1) activated kinase 2)
- PAWR (pro-apoptotic WT1 regulator)
- PCSK9 (proprotein convertase subtilisin/kexin type 9)
- PDCD4 (programmed cell death 4)
- PIAS4 (protein inhibitor of activated STAT 4)
- PIK3CD (phosphatidylinositol-4,5-bisphosphate 3-kinase catalytic subunit delta)
- PLA2R1 (phospholipase A2 receptor 1)
- PLCG1 (phospholipase C gamma 1)
- PRELID1 (PRELI domain containing 1)
- PRKCI (protein kinase C iota)
- PTRH2 (peptidyl-tRNA hydrolase 2)
- RAPGEF2 (Rap guanine nucleotide exchange factor 2)
- RGCC (regulator of cell cycle)
- RPS3 (ribosomal protein S3)
- RPS7 (ribosomal protein S7)
- SFPQ (splicing factor proline and glutamine rich)
- SIK1 (salt inducible kinase 1)
- SIRT2 (sirtuin 2)
- SLC9A3R1 (SLC9A3 regulator 1)
- SOD2 (superoxide dismutase 2, mitochondrial)
- TGFB2 (transforming growth factor beta 2)
- THBS1 (thrombospondin 1)
- TLR4 (toll like receptor 4)
- TNFSF11 (tumor necrosis factor superfamily member 11)
- TP53BP1 (tumor protein p53 binding protein 1)
- TP53BP2 (tumor protein p53 binding protein 2)
- TPD52L1 (tumor protein D52-like 1)
- TRAF2 (TNF receptor associated factor 2)
- TRAF7 (TNF receptor associated factor 7)
- WWOX (WW domain containing oxidoreductase)
- ZC3H12A (zinc finger CCCH-type containing 12A)

GO term: positive regulation of apoptotic process
Any process that activates or increases the frequency, rate or extent of cell death by apoptotic process.
Identifier: GO:0043065
Synonyms: up regulation of apoptosis; up-regulation of apoptosis; upregulation of apoptosis
Parent terms: is a regulation of apoptotic process; is a positive regulation of programmed cell death
Regulates: positively regulates apoptotic process
Child terms with annotated genes: positive regulation of muscle cell apoptotic process (9); positive regulation of myeloid cell apoptotic process (4); positive regulation of neuron apoptotic process (16); positive regulation of execution phase of apoptosis (11); positive regulation of epithelial cell apoptotic process (5); positive regulation of apoptotic process involved in development (1); positive regulation of leukocyte apoptotic process (5); positive regulation of anoikis (4); positive regulation of fibroblast apoptotic process (3); positive regulation of endothelial cell apoptotic process (10); positive regulation of apoptotic signaling pathway (45)
